Organism: Homo sapiens
Source: Harmonizome dataset DepMap CRISPR Gene Dependency
Set type: cell line
Association: gene-cell line associations by sensitivity of cell line to gene knockdown
Measurement: relative cell proliferation

Genes (189):
GDI2, NTMT1, SMARCA2, ZNF74, MPPE1, KLHL22, RIMBP3, SARDH, PITPNB, SERPINB6, OR2H2, DERL1, KRT18, SLC7A4, CXCL6, AXIN1, DBH, SMAP2, TOR1B, NPC1, CNGA3, USP32, TBC1D13, VPREB1, FBXW10B,
RIMS3, GSC2, DLGAP3, PTGDR2, FAAH, CDV3, ATP8B1, SLFN11, KRT72, NR5A1, MMP16, CORO2A, KRT74, CNP, CTNNA1, DGCR2, NCDN, PDZK1IP1, TMEM39B, CALR, RNH1, ASNS, ALOX12, TGM4, CERCAM,
SDF2L1, SHISA9, TP53TG5, TSSK2, ARHGAP29, VWA3B, MYMK, SAFB, TTC7A, CWC27, ALG6, TLR4, FAM222A, HPCAL4, KRTDAP, UNC13A, GOLT1A, PARD6B, HSD3B2, DHH, ADAM30, CPVL, BECN1, AIF1L, COL5A3,
ALG8, MRPL30, CCR9, ATP1B2, PKN3, SLC7A8, SERPIND1, ADA2, EIF2AK4, OR4K14, LAMC3, GNLY, KLF17, PHYHD1, PIGS, DGCR6L, GSTM2, KHDC1L, SH2D7, CRIPT, CYP4B1, CAMK1G, MOBP, ENHO, EFS,
KIF2C, ABHD17A, RTN4R, ITGA3, PCK2, LRRC71, GPR174, STAU2, ALG5, CFAP144, NCS1, TSPEAR, P2RY11, YPEL1, PRKCI, TCF24, CEACAM3, GTF3C6, UCN, FIBIN, ACACA, PODN, SLC18A3, ALX3, HTN3,
FASN, MESD, CCL7, PDZRN3, CAPZA1, SOST, B4GALT2, OR4K13, PEAK3, PPM1E, HK2, OTUD3, TECR, SLC25A18, TUBA3C, DOK5, KRT79, KDF1, ZBTB8B, LRCH1, OR51B4, COMT, TRIM15, ZNF548, NDUFA3,
SPRYD7, PXDNL, KLF1, RTL10, RIPK3, TFCP2L1, TRMT61A, OR10A3, VSIG8, IREB2, SUSD2, SYNE3, FIBCD1, EGFR, JUNB, FAM177B, PTDSS1, TSPAN16, MDFI, ZNF157, UGT2B28, EIPR1, C1D, CATSPERD, ARF1,
REXO2, SLC4A3, IL17RA, PRG2, USP18, ZMAT4, UTP14A, ZDHHC8, CNTFR, STT3A, FNDC5, CXCL2, RRAGC, TMEM158

Gene set: SF172
cell line derived from central nervous system (Cancer Cell Line Encyclopedia)
Link: https://depmap.org/portal/cell_line/ACH-000887
